Set: GOBP_TOXIC_METABOLITE_REPAIR
Species: Mus musculus
Database: MSigDB 2026.2.Mm, GO biological process
Description: toxic metabolite repair
Exact source: GO:0110052

Members (6):
Adal, Adk, Clybl, Pgp, Sucla2, Suclg1
